Disease: frontonasal dysplasia - severe microphthalmia - severe facial clefting syndrome
Species: Homo sapiens
Database: GenCC gene-disease validity submissions
Identifier: MONDO:0013271

Genes (1):
- ALX1 (ALX homeobox 1): definitive (autosomal recessive, ClinGen) PMID:8673125 PMID:20451171; strong (autosomal recessive, Labcorp Genetics (formerly Invitae)) PMID:8673125 PMID:20451171; supportive (autosomal recessive, Orphanet) PMID:20451171; definitive (autosomal recessive, G2P) PMID:20451171 PMID:27324866; 1 more
